# versicolorin reductase activity

Organism: Aspergillus nidulans FGSC A4
Source: Gene Ontology annotations
Aspect: molecular function
Evidence codes: IMP mutant phenotype

Catalysis of the reduction of versicolorin A to sterigmatocystin.

Genes annotated directly (2):
- stcU: enables, IMP PMID:8017929
- stcS: enables, IMP PMID:7486998

Identifier: GO:0042469
Parent terms: is a oxidoreductase activity, acting on CH-OH group of donors
